Organism: Canis lupus familiaris
Source: Gene Ontology annotations
Aspect: cellular component
Evidence codes: IEA electronic annotation

Genes annotated directly (1):
- SLC11A2 (solute carrier family 11 member 2): part of, IEA

GO term: paraferritin complex
A cytoplasmic protein complex that contains integrin, mobilferrin and a flavin monooxygenase, is capable of reducing Fe(III) to Fe(II) utilizing NADPH, and is involved in iron transport. Fe(II) is required in the cell as the substrate for ferrochelatase in the synthesis of heme.
Identifier: GO:0070826
Parent terms: is a protein-containing complex; part of cytoplasm
